Organism: Homo sapiens
Source: Harmonizome dataset GO Cellular Component Annotations 2025
Set type: cellular component
Association: gene-cellular component associations from curated gene annotations
Measurement: association by literature curation

Genes (12):
TCF7L1, BCL9, TLE3, TCF7, LEF1, TLE1, CTNNB1, BCL9L, LDB2, TCF7L2, PYGO2, TLE4

Gene list: beta-catenin-TCF complex
Link: http://amigo.geneontology.org/amigo/term/GO:1990907
